Set: epigenetic programming in the zygotic pronuclei
Species: Homo sapiens
Database: Harmonizome dataset GO Biological Process Annotations 2025
Link: http://amigo.geneontology.org/amigo/term/GO:0044725
Set type: biological process
Association: gene-biological process associations from curated gene annotations
Measurement: association by literature curation

Genes (9):
- ZNF445 (zinc finger protein 445)
- METTL23 (methyltransferase 23, arginine)
- SUV39H1 (SUV39H1 histone lysine methyltransferase)
- SUV39H2 (SUV39H2 histone lysine methyltransferase)
- DPPA3 (developmental pluripotency associated 3)
- STPG4 (sperm-tail PG-rich repeat containing 4)
- TET3 (tet methylcytosine dioxygenase 3)
- DCAF13 (DDB1 and CUL4 associated factor 13)
- DDB1 (damage specific DNA binding protein 1)
